Organism: Homo sapiens
Source: Gene Ontology annotations
Aspect: biological process
Evidence codes: IBA biological aspect of ancestor; IDA direct assay; IEA electronic annotation; IMP mutant phenotype; ISS sequence or structural similarity; TAS traceable author statement

Genes annotated directly (62):
- UBE2D3 (ubiquitin conjugating enzyme E2 D3): involved in, IDA PMID:21068390
- RNF141 (ring finger protein 141): involved in, IDA PMID:24105792
- LRSAM1 (leucine rich repeat and sterile alpha motif containing 1): involved in, IDA PMID:15256501; IDA PMID:23245322
- RNF19B (ring finger protein 19B): involved in, IDA PMID:27485036
- AMFR (autocrine motility factor receptor): involved in, IDA PMID:24810856
- OBI1 (ORC ubiquitin ligase 1): involved in, IDA PMID:31160578
- TRIM52 (tripartite motif containing 52): involved in, IDA PMID:27667714
- BFAR (bifunctional apoptosis regulator): involved in, IDA PMID:21068390
- DTX3L (deltex E3 ubiquitin ligase 3L): involved in, IMP PMID:24790097
- RNF181 (ring finger protein 181): involved in, IDA PMID:24105792
- BRCA1 (BRCA1 DNA repair associated): involved in, IDA PMID:12890688; IDA PMID:20351172
- RNF187 (ring finger protein 187): involved in, IDA PMID:20852630
- RNF213 (ring finger protein 213): involved in, IDA PMID:21799892
- SH3RF2 (SH3 domain containing ring finger 2): involved in, IMP PMID:24130170; IEA
- RNF229 (ring finger protein 229): involved in, IBA
- RCHY1 (ring finger and CHY zinc finger domain containing 1): involved in, IDA PMID:19483087
- RNF41 (ring finger protein 41): involved in, IDA PMID:24105792
- TRAF2 (TNF receptor associated factor 2): involved in, IDA PMID:20577214; IEA
- TRIM37 (tripartite motif containing 37): involved in, IDA PMID:15885686; IBA
- DDB2 (damage specific DNA binding protein 2): involved in, IDA PMID:12732143
- RNF122 (ring finger protein 122): involved in, IMP PMID:20553626
- TRIM13 (tripartite motif containing 13): involved in, IDA PMID:17314412
- RNF115 (ring finger protein 115): involved in, IDA PMID:16288031
- UBE2T (ubiquitin conjugating enzyme E2 T): involved in, IDA PMID:16916645; IDA PMID:19111657
- UBE3A (ubiquitin protein ligase E3A): involved in, IDA PMID:24105792
- RNF208 (ring finger protein 208): involved in, IDA PMID:24105792
- TRIM17 (tripartite motif containing 17): involved in, IDA PMID:19358823; IEA
- RNF10 (ring finger protein 10): involved in, IDA PMID:24105792
- RAD18 (RAD18 E3 ubiquitin protein ligase): acts upstream of or within, IDA PMID:25023518
- CUL3 (cullin 3): involved in, IDA PMID:14528312
- UBE2D2 (ubiquitin conjugating enzyme E2 D2): involved in, IDA PMID:21068390
- SH3RF3 (SH3 domain containing ring finger 3): involved in, IMP PMID:20696164; IEA
- RNF185 (ring finger protein 185): involved in, IDA PMID:24019521; IDA PMID:27485036
- ASB4 (ankyrin repeat and SOCS box containing 4): involved in, ISS
- ITCH (itchy E3 ubiquitin protein ligase): involved in, IMP PMID:24790097
- TRIM68 (tripartite motif containing 68): involved in, IDA PMID:18451177
- UBE2B (ubiquitin conjugating enzyme E2 B): involved in, IDA PMID:19123975
- CNOT4 (CCR4-NOT transcription complex subunit 4): involved in, IDA PMID:15001359
- UHRF2 (ubiquitin like with PHD and ring finger domains 2): involved in, IDA PMID:14741369; IEA
- TRIM21 (tripartite motif containing 21): involved in, IDA PMID:16880511
- RNF8 (ring finger protein 8): involved in, IDA PMID:22266820
- TRAF6 (TNF receptor associated factor 6): acts upstream of or within, IDA PMID:23776175 | involved in, TAS PMID:16378096; IDA PMID:17135271; IDA PMID:18093978
- RNF220 (ring finger protein 220): involved in, ISS
- UBE3D (ubiquitin protein ligase E3D): involved in, IDA PMID:15749827; IBA
- SH3RF1 (SH3 domain containing ring finger 1): involved in, IMP PMID:20696164; IEA
- RNF11 (ring finger protein 11): involved in, IDA PMID:24105792
- RNFT1 (ring finger protein, transmembrane 1): involved in, IDA PMID:27485036
- STUB1 (STIP1 homology and U-box containing protein 1): involved in, IDA PMID:16307917; IDA PMID:18042044
- PRKN (parkin RBR E3 ubiquitin protein ligase): involved in, IDA PMID:12628165; IDA PMID:15728840; IDA PMID:16352719; IDA PMID:17512523
- NFX1 (nuclear transcription factor, X-box binding 1): involved in, IDA PMID:10500182
- KLHL24 (kelch like family member 24): involved in, IMP PMID:27798626
- UHRF1 (ubiquitin like with PHD and ring finger domains 1): involved in, IDA PMID:21745816; IEA
- MARCHF7 (membrane associated ring-CH-type finger 7): involved in, ISS; IBA; IEA
- TRIM11 (tripartite motif containing 11): involved in, IDA (part of negative regulation of AIM2 inflammasome complex assembly) PMID:27498865; IEA
- RNF183 (ring finger protein 183): involved in, IMP PMID:29507230; IEA
- WWP2 (WW domain containing E3 ubiquitin protein ligase 2): involved in, IDA PMID:24105792
- MDM2 (MDM2 proto-oncogene): involved in, IMP PMID:16479015; IMP PMID:17237821; IMP PMID:30879903
- RNF186 (ring finger protein 186): involved in, IDA PMID:23896122; IBA
- MARCHF5 (membrane associated ring-CH-type finger 5): involved in, IDA PMID:16874301
- RNF4 (ring finger protein 4): involved in, ISS
- RNF146 (ring finger protein 146): involved in, IDA PMID:21478859
- ERCC8 (ERCC excision repair 8, CSA ubiquitin ligase complex subunit): involved in, IDA PMID:12732143

Genes annotated directly: involved in, ISS; IEA (4):
RAG1 RNF112 RNF13 TRIM71

Genes annotated directly: involved in, IEA (4):
- RNF133 (ring finger protein 133)
- CBL (Cbl proto-oncogene)
- TRIM58 (tripartite motif containing 58)
- LTN1 (listerin E3 ubiquitin protein ligase 1)

GO term: protein autoubiquitination
The ubiquitination by a protein of one or more of its own amino acid residues, or residues on an identical protein. Ubiquitination occurs on the lysine residue by formation of an isopeptide crosslink.
Identifier: GO:0051865
Synonyms: protein auto-ubiquitination; protein auto-ubiquitinylation; protein autoubiquitinylation; protein self-ubiquitination; protein self-ubiquitinylation
Parent terms: is a protein ubiquitination
